# Ganglioside GD1b (d18:1/18:1(9Z))

Organism: Homo sapiens
Source: Harmonizome dataset HMDB Metabolites of Enzymes
Set type: metabolite
Association: protein-metabolite associations by manual literature curation
Measurement: association by literature curation

Genes (39):
B3GALT5, B3GNT5, CD1A, CD1B, CD1C, CD1D, CD1E, CPTP, GBA2, GBGT1, GLTP, GLTPD2, GM2A, GPAA1, LBP, NPC2, PIGA, PIGB, PIGC, PIGF, PIGG, PIGH, PIGK, PIGL, PIGM,
PIGN, PIGO, PIGP, PIGQ, PIGS, PIGT, PIGU, PIGV, PIGW, PIGX, PIGY, PIGZ, PLEKHA8, PLEKHA8P1

Link: http://www.hmdb.ca/metabolites/HMDB11827
